regulation of cell cycle G1/S phase transition (GO:1902806)
Mus musculus, miEAA, GO Annotations indirect mature

microRNAs (18):
mmu-miR-10b-5p, mmu-miR-1192, mmu-miR-129-5p, mmu-miR-1896, mmu-miR-221-3p, mmu-miR-222-3p, mmu-miR-223-3p, mmu-miR-291a-3p, mmu-miR-291b-3p, mmu-miR-294-3p, mmu-miR-295-3p, mmu-miR-302d-3p, mmu-miR-3087-3p, mmu-miR-3110-5p, mmu-miR-3470a, mmu-miR-495-3p, mmu-miR-503-5p, mmu-miR-5125
